negative chemotaxis
Escherichia coli K-12, Gene Ontology annotations

The directed movement of a motile cell or organism towards a lower concentration of a chemical.

Identifier: GO:0050919
Synonyms: chemoaversion; chemorepulsion
Parent terms: is a chemotaxis
Aspect: biological process
Evidence codes: IMP mutant phenotype

Genes annotated directly (1):
- nikA (Ni(2(+)) ABC transporter periplasmic binding protein): involved in, IMP PMID:7867647
